Organism: Bacillus subtilis 168
Source: iModulonDB, dataset nicolas
Method: independent component analysis of an RNA expression compendium
Expression variance explained: 0.28%

Member genes:
- yrkI (BSU_26500): unknown [Post-translational modification, protein turnover, and chaperones]
- yrkH (BSU_26510): unknown [Inorganic ion transport and metabolism]
- S991 (new_2712243_2712576_c): intergenic region
- yrkF (BSU_26530): unknown [Post-translational modification, protein turnover, and chaperones]
- S992 (new_2713135_2713319_c): intergenic region
- yrkE (BSU_26540): unknown [Post-translational modification, protein turnover, and chaperones]
- S993 (new_2713803_2713911_c): intergenic region

iModulon: Yrk – Putative Sulfur Carriers iModulon
Function: Putative sulfur carriers. High activity under diamide stress
Category: Elements
Overlap with the known regulon: precision 0%, recall 0%
